# resistance to cycloheximide (part 2 of 3)

Organism: Schizosaccharomyces pombe
Source: PomBase single-locus phenotype annotations

An increased chemical resistance phenotype observed in the vegetative growth phase of the life cycle in which cells grow in the presence of a higher concentration of cycloheximide than normal.

Genes whose perturbation gives this phenotype, continued:
- pub3: pub3delta (deletion, cell growth assay) PMID:37787768
- gcs2: gcs2delta (deletion, cell growth assay) PMID:37787768
- irc20: irc20delta (deletion, cell growth assay) PMID:37787768
- SPOM_SPAC1B3.01C: SPAC1B3.01cdelta (deletion, cell growth assay) PMID:37787768
- mex67: mex67delta (deletion, cell growth assay) PMID:37787768
- nab3: nab3delta (deletion, cell growth assay) PMID:37787768
- nse5: nse5delta (deletion, cell growth assay) PMID:37787768
- SPOM_SPAC7D4.05: SPAC7D4.05delta (deletion, cell growth assay) PMID:37787768
- tma22: tma22delta (deletion, cell growth assay) PMID:37787768
- utp16: utp16delta (deletion, cell growth assay) PMID:37787768
- SPOM_SPBPB2B2.08: SPBPB2B2.08delta (deletion, cell growth assay) PMID:37787768
- emc7: emc7delta (deletion, cell growth assay) PMID:37787768
- SPOM_SPAC5H10.05C: SPAC5H10.05cdelta (deletion, cell growth assay) PMID:37787768
- syt22: syt22delta (deletion, cell growth assay) PMID:37787768
- SPOM_SPCC70.08C: SPCC70.08cdelta (deletion, cell growth assay) PMID:37787768
- SPOM_SPCC16A11.15C: SPCC16A11.15cdelta (deletion, cell growth assay) PMID:37787768
- eng1: eng1delta (deletion, cell growth assay) PMID:37787768
- glt1: glt1delta (deletion, cell growth assay) PMID:37787768
- dbp3: dbp3delta (deletion, cell growth assay) PMID:37787768
- pli1: pli1delta (deletion, cell growth assay) PMID:37787768
- cox12: cox12delta (deletion, cell growth assay) PMID:37787768
- mod21: mod21delta (deletion, cell growth assay) PMID:37787768
- ppr10 (protein Ppr10): ppr10delta (deletion, cell growth assay) PMID:37787768
- ptc4: ptc4delta (deletion, cell growth assay) PMID:37787768
- rpl1702: rpl1702delta (deletion, cell growth assay) PMID:37787768
- are2: are2delta (deletion, cell growth assay) PMID:37787768
- msd1: msd1delta (deletion, cell growth assay) PMID:37787768
- SPOM_SPAC57A7.05: SPAC57A7.05delta (deletion, cell growth assay) PMID:37787768
- SPOM_SPAC26F1.08C: SPAC26F1.08cdelta (deletion, cell growth assay) PMID:37787768
- prm1: prm1delta (deletion, cell growth assay) PMID:37787768
- ecm31: ecm31delta (deletion, cell growth assay) PMID:37787768
- csk1: csk1delta (deletion, cell growth assay) PMID:37787768
- SPOM_SPBC24C6.09C: SPBC24C6.09cdelta (deletion, cell growth assay) PMID:37787768
- rei1: rei1delta (deletion, cell growth assay) PMID:37787768
- shd1: shd1delta (deletion, cell growth assay) PMID:37787768
- mns1 (mannosyl-oligosaccharide 1,2-alpha-mannosidase): mns1delta (deletion, cell growth assay) PMID:37787768
- zip2: zip2delta (deletion, cell growth assay) PMID:37787768
- SPOM_SPBC21B10.15: SPBC21B10.15delta (deletion, cell growth assay) PMID:37787768
- SPOM_SPCC1739.01: SPCC1739.01delta (deletion, cell growth assay) PMID:37787768
- SPOM_SPAC977.05C: SPAC977.05cdelta (deletion, cell growth assay) PMID:37787768
- SPOM_SPBC146.02: SPBC146.02delta (deletion, cell growth assay) PMID:37787768
- agp3: agp3delta (deletion, cell growth assay) PMID:37787768
- hst2: hst2delta (deletion, cell growth assay) PMID:37787768
- SPOM_SPBC428.15: SPBC428.15delta (deletion, cell growth assay) PMID:37787768
- rhs1: rhs1delta (deletion, cell growth assay) PMID:37787768
- gmh5: gmh5delta (deletion, cell growth assay) PMID:37787768
- rqh1: rqh1delta (deletion, cell growth assay) PMID:37787768
- SPOM_SPAC212.02 (uncharacterized protein): SPAC212.02delta (deletion, cell growth assay) PMID:37787768
- pby1: pby1delta (deletion, cell growth assay) PMID:37787768
- SPOM_SPBC1348.07: SPBC1348.07delta (deletion, cell growth assay) PMID:37787768
- phb1: phb1delta (deletion, cell growth assay) PMID:37787768
- prt2 (ncRNA): prt2delta (deletion, cell growth assay) PMID:37787768
- bis1: bis1delta (deletion, cell growth assay) PMID:37787768
- stm1: stm1delta (deletion, cell growth assay) PMID:37787768
- cox20: cox20delta (deletion, cell growth assay) PMID:37787768
- dph7: dph7delta (deletion, cell growth assay) PMID:37787768
- sul1 (sulfate transporter): sul1delta (deletion, cell growth assay) PMID:37787768
- otu1: otu1delta (deletion, cell growth assay) PMID:37787768
- cbp1: cbp1delta (deletion, cell growth assay) PMID:37787768
- avt3: avt3delta (deletion, cell growth assay) PMID:37787768
- rpl2301: rpl2301delta (deletion, cell growth assay) PMID:37787768
- atg6: atg6delta (deletion, cell growth assay) PMID:37787768
- nup82 (linker nucleoporin Nup82): nup82delta (deletion, cell growth assay) PMID:37787768
- tma20: tma20delta (deletion, cell growth assay) PMID:37787768
- scs2: scs2delta (deletion, cell growth assay) PMID:37787768
- pfl8: pfl8delta (deletion, cell growth assay) PMID:37787768
- esc1: esc1delta (deletion, cell growth assay) PMID:37787768
- SPOM_SPAC18B11.09C: SPAC18B11.09cdelta (deletion, cell growth assay) PMID:37787768
- uvi31: uvi31delta (deletion, cell growth assay) PMID:37787768
- put4: put4delta (deletion, cell growth assay) PMID:37787768
- SPOM_SPBC21B10.08C: SPBC21B10.08cdelta (deletion, cell growth assay) PMID:37787768
- cmc4: cmc4delta (deletion, cell growth assay) PMID:37787768
- SPOM_SPBC21B10.09: SPBC21B10.09delta (deletion, cell growth assay) PMID:37787768
- pcr1: pcr1delta (deletion, cell growth assay) PMID:37787768
- SPOM_SPBPB2B2.14C: SPBPB2B2.14cdelta (deletion, cell growth assay) PMID:37787768
- fnp1: fnp1delta (deletion, cell growth assay) PMID:37787768
- rsp1: rsp1delta (deletion, cell growth assay) PMID:37787768
- SPOM_SPBC32F12.12C: SPBC32F12.12cdelta (deletion, cell growth assay) PMID:37787768
- SPOM_SPAC17A5.19: SPAC17A5.19delta (deletion, cell growth assay) PMID:37787768
- atg8: atg8delta (deletion, cell growth assay) PMID:37787768
- hen1: hen1delta (deletion, cell growth assay) PMID:37787768
- SPOM_SPBC56F2.05C: SPBC56F2.05cdelta (deletion, cell growth assay) PMID:37787768
- art1: art1delta (deletion, cell growth assay) PMID:37787768
- hht1: hht1delta (deletion, cell growth assay) PMID:37787768
- SPOM_SPBC1105.01: SPBC1105.01delta (deletion, cell growth assay) PMID:37787768
- SPOM_SPAC222.17: SPAC222.17delta (deletion, cell growth assay) PMID:37787768
- rad9: rad9delta (deletion, cell growth assay) PMID:37787768
- mzm1: mzm1delta (deletion, cell growth assay) PMID:37787768
- odr1: odr1delta (deletion, cell growth assay) PMID:37787768
- dcn1: dcn1delta (deletion, cell growth assay) PMID:37787768
- SPOM_SPBC9B6.11C (CCR4/nocturin family endoribonuclease): SPBC9B6.11cdelta (deletion, cell growth assay) PMID:37787768
- cfh2: cfh2delta (deletion, cell growth assay) PMID:37787768
- coa5: coa5delta (deletion, cell growth assay) PMID:37787768
- tra1: tra1delta (deletion, cell growth assay) PMID:37787768
- SPOM_SPAC17A2.07C: SPAC17A2.07cdelta (deletion, cell growth assay) PMID:37787768
- nat1: nat1delta (deletion, cell growth assay) PMID:37787768
- fex2: fex2delta (deletion, cell growth assay) PMID:37787768
- cyp7: cyp7delta (deletion, cell growth assay) PMID:37787768
- SPOM_SPAC10F6.14C: SPAC10F6.14cdelta (deletion, cell growth assay) PMID:37787768
- vam6: vam6delta (deletion, cell growth assay) PMID:37787768
- SPOM_SPBC800.12C: SPBC800.12cdelta (deletion, cell growth assay) PMID:37787768
- cit1: cit1delta (deletion, cell growth assay) PMID:37787768
- apt1: apt1delta (deletion, cell growth assay) PMID:37787768
- mug124: mug124delta (deletion, cell growth assay) PMID:37787768
- SPOM_SPBC1773.04: SPBC1773.04delta (deletion, cell growth assay) PMID:37787768
- rad8 (ATP-dependent chromatin remodeller/ubiquitin-protein ligase E3 Rad8): rad8delta (deletion, cell growth assay) PMID:37787768
- ccs1: ccs1delta (deletion, cell growth assay) PMID:37787768
- SPOM_SPBC25B2.10: cru1delta (deletion, cell growth assay) PMID:37787768
- rpl3702 (60S ribosomal protein eL37): rpl3702delta (deletion, cell growth assay) PMID:37787768
- thp1: thp1delta (deletion, cell growth assay) PMID:37787768
- oms1: oms1delta (deletion, cell growth assay) PMID:37787768
- sdh3: sdh3delta (deletion, cell growth assay) PMID:37787768
- mic60: mic60delta (deletion, cell growth assay) PMID:37787768
- slx9: slx9delta (deletion, cell growth assay) PMID:37787768
- rad25: rad25delta (deletion, cell growth assay) PMID:37787768
- SPOM_SPAC2C4.09: SPAC2C4.09delta (deletion, cell growth assay) PMID:37787768
- pdt1: pdt1delta (deletion, cell growth assay) PMID:37787768
- snd301: snd301delta (deletion, cell growth assay) PMID:37787768
- pgp1: pgp1delta (deletion, cell growth assay) PMID:37787768
- fkh2: fkh2delta (deletion, cell growth assay) PMID:37787768
- mas5: mas5delta (deletion, cell growth assay) PMID:37787768
- gpd1: gpd1delta (deletion, cell growth assay) PMID:37787768
- hit1: hit1delta (deletion, cell growth assay) PMID:37787768
- ubp11: ubp11delta (deletion, cell growth assay) PMID:37787768
- ubc14: ubc14delta (deletion, cell growth assay) PMID:37787768
- exg3: exg3delta (deletion, cell growth assay) PMID:37787768
- SPOM_SPBC18E5.09C: SPBC18E5.09cdelta (deletion, cell growth assay) PMID:37787768
- gih35: gih35delta (deletion, cell growth assay) PMID:37787768
- nat10 (rRNA/tRNA cytidine N-acetyltransferase): nat10delta (deletion, cell growth assay) PMID:37787768
- mdm31: mdm31delta (deletion, cell growth assay) PMID:37787768
- les1: les1delta (deletion, cell growth assay) PMID:37787768
- ppk18: ppk18delta (deletion, cell growth assay) PMID:37787768
- mae1: mae1delta (deletion, cell growth assay) PMID:37787768
- isp7: isp7delta (deletion, cell growth assay) PMID:37787768
- def1: def1delta (deletion, cell growth assay) PMID:37787768
- gto1: gto1delta (deletion, cell growth assay) PMID:37787768
- mtl2: mtl2delta (deletion, cell growth assay) PMID:37787768
- SPOM_SPCPB1C11.02: SPCPB1C11.02delta (deletion, cell growth assay) PMID:37787768
- dbl2: dbl2delta (deletion, cell growth assay) PMID:37787768
- cta3: cta3delta (deletion, cell growth assay) PMID:37787768
- mde10: mde10delta (deletion, cell growth assay) PMID:37787768
- ase1: ase1delta (deletion, cell growth assay) PMID:37787768
- SPOM_SPCC320.03: rgt1delta (deletion, cell growth assay) PMID:37787768
- SPOM_SPAC23H4.21: SPAC23H4.21delta (deletion, cell growth assay) PMID:37787768
- zym1: zym1delta (deletion, cell growth assay) PMID:37787768
- dsc1: dsc1delta (deletion, cell growth assay) PMID:37787768
- rpl1002: rpl1002delta (deletion, cell growth assay) PMID:37787768
- cwf14: cwf14delta (deletion, cell growth assay) PMID:37787768
- spo4: spo4delta (deletion, cell growth assay) PMID:37787768
- mrx11: mrx11delta (deletion, cell growth assay) PMID:37787768
- rsc1: rsc1delta (deletion, cell growth assay) PMID:37787768
- SPOM_SPCC126.11C: SPCC126.11cdelta (deletion, cell growth assay) PMID:37787768
- spp27: spp27delta (deletion, cell growth assay) PMID:37787768
- vtc2 (polyphosphate synthetase): vtc2delta (deletion, cell growth assay) PMID:37787768
- nxt1 (mRNA export receptor Nxt1): nxt1delta (deletion, cell growth assay) PMID:37787768
- cyc3: cyc3delta (deletion, cell growth assay) PMID:37787768
- imt3: imt3delta (deletion, cell growth assay) PMID:37787768
- rnh1 (ribonuclease H Rnh1): rnh1delta (deletion, cell growth assay) PMID:37787768
- swi2: swi2delta (deletion, cell growth assay) PMID:37787768
- ucp6: ucp6delta (deletion, cell growth assay) PMID:37787768
- gdh2: gdh2delta (deletion, cell growth assay) PMID:37787768
- sey1: sey1delta (deletion, cell growth assay) PMID:37787768
- glo2: glo2delta (deletion, cell growth assay) PMID:37787768
- hrp1 (CENP-A chaperone, CHD family Hrp1): hrp1delta (deletion, cell growth assay) PMID:37787768
- vps11: vps11delta (deletion, cell growth assay) PMID:37787768
- new4: new4delta (deletion, cell growth assay) PMID:37787768
- mks1: mks1delta (deletion, cell growth assay) PMID:37787768
- rdi1 (Rho GDP dissociation inhibitor Rdi1): rdi1delta (deletion, cell growth assay) PMID:37787768
- gcn1: gcn1delta (deletion, cell growth assay) PMID:37787768
- rcf1: rcf1delta (deletion, cell growth assay) PMID:37787768
- gem1: gem1delta (deletion, cell growth assay) PMID:37787768
- rps1502: rps1502delta (deletion, cell growth assay) PMID:37787768
- mug33: mug33delta (deletion, cell growth assay) PMID:37787768
- SPOM_SPAC20G4.09: SPAC20G4.09delta (deletion, cell growth assay) PMID:37787768
- chs1: chs1delta (deletion, cell growth assay) PMID:37787768
- qng1: qng1delta (deletion, cell growth assay) PMID:37787768
- cbp6: cbp6delta (deletion, cell growth assay) PMID:37787768
- rps403: rps403delta (deletion, cell growth assay) PMID:37787768
- osm1: osm1delta (deletion, cell growth assay) PMID:37787768
- rsc58: rsc58delta (deletion, cell growth assay) PMID:37787768
- slc1 (1-acylglycerol-3-phosphate O-acyltransferase Slc1): slc1delta (deletion, cell growth assay) PMID:37787768
- SPOM_SPBPB10D8.04C: ssu1delta (deletion, cell growth assay) PMID:37787768
- grh1 (GRASP family protein): grh1delta (deletion, cell growth assay) PMID:37787768
- nup131: nup131delta (deletion, cell growth assay) PMID:37787768
- SPOM_SPBC18H10.05: SPBC18H10.05delta (deletion, cell growth assay) PMID:37787768
- ure6: ure6delta (deletion, cell growth assay) PMID:37787768
- mgr3: mgr3delta (deletion, cell growth assay) PMID:37787768
- adn2: adn2delta (deletion, cell growth assay) PMID:37787768
- fma2: fma2delta (deletion, cell growth assay) PMID:37787768
- osr1: osr1delta (deletion, cell growth assay) PMID:37787768
- erg31: erg31delta (deletion, cell growth assay) PMID:37787768
- trs130: trs130delta (deletion, cell growth assay) PMID:37787768
- ccq1: ccq1delta (deletion, cell growth assay) PMID:37787768
- hri1: hri1delta (deletion, cell growth assay) PMID:37787768
- mug96: mug96delta (deletion, cell growth assay) PMID:37787768
- SPOM_SPCC1442.11C (uncharacterized protein): SPCC1442.11cdelta (deletion, cell growth assay) PMID:37787768
- pin1: pin1delta (deletion, cell growth assay) PMID:37787768
- SPOM_SPCC4G3.12C: SPCC4G3.12cdelta (deletion, cell growth assay) PMID:37787768
- SPOM_SPCC1620.12C: SPCC1620.12cdelta (deletion, cell growth assay) PMID:37787768
- npg1: npg1delta (deletion, cell growth assay) PMID:37787768
- SPOM_SPAC521.03: SPAC521.03delta (deletion, cell growth assay) PMID:37787768
- coa4: coa4delta (deletion, cell growth assay) PMID:37787768
- snf59: snf59delta (deletion, cell growth assay) PMID:37787768
- ltv1: ltv1delta (deletion, cell growth assay) PMID:37787768
- gcn20: gcn20delta (deletion, cell growth assay) PMID:37787768
- ure7: ure7delta (deletion, cell growth assay) PMID:37787768
- tom7: tom7delta (deletion, cell growth assay) PMID:37787768
- SPOM_SPBC530.07C: SPBC530.07cdelta (deletion, cell growth assay) PMID:37787768
- img2: img2delta (deletion, cell growth assay) PMID:37787768
- upf2: upf2delta (deletion, cell growth assay) PMID:37787768
- rnf13: rnf13delta (deletion, cell growth assay) PMID:37787768
- SPOM_SPAC750.06C (uncharacterized protein): SPAC750.06cdelta (deletion, cell growth assay) PMID:37787768
- ima1: ima1delta (deletion, cell growth assay) PMID:37787768
- tsc1: tsc1delta (deletion, cell growth assay) PMID:37787768
- rpn10: rpn10delta (deletion, cell growth assay) PMID:37787768
- wtf13: wtf13delta (deletion, cell growth assay) PMID:37787768
- ale1 (MBOAT family O-acyltransferase): ale1delta (deletion, cell growth assay) PMID:37787768
- mug106: mug106delta (deletion, cell growth assay) PMID:37787768
- atd3 (betaine-aldehyde dehydrogenase Atd3): atd3delta (deletion, cell growth assay) PMID:37787768
- amk2: amk2delta (deletion, cell growth assay) PMID:37787768
- cho1: cho1delta (deletion, cell growth assay) PMID:37787768
- rpl1603: rpl1603delta (deletion, cell growth assay) PMID:37787768
- SPOM_SPBPB8B6.05C: SPBPB8B6.05cdelta (deletion, cell growth assay) PMID:37787768
- SPOM_SPAPB18E9.04C: SPAPB18E9.04cdelta (deletion, cell growth assay) PMID:37787768
- dri1: dri1delta (deletion, cell growth assay) PMID:37787768
- rpl4101: rpl4101delta (deletion, cell growth assay) PMID:37787768
- ufd2: ufd2delta (deletion, cell growth assay) PMID:37787768
- vps3: vps3delta (deletion, cell growth assay) PMID:37787768
- ppr2: ppr2delta (deletion, cell growth assay) PMID:37787768
- ynd1: ynd1delta (deletion, cell growth assay) PMID:37787768
- thi2: thi2delta (deletion, cell growth assay) PMID:37787768
- she9: she9delta (deletion, cell growth assay) PMID:37787768
- mef2: gfm2delta (deletion, cell growth assay) PMID:37787768
- adh8: adh8delta (deletion, cell growth assay) PMID:37787768
- ubx2: ubx2delta (deletion, cell growth assay) PMID:37787768
- tam12: tam12delta (deletion, cell growth assay) PMID:37787768
- ptl3: ptl3delta (deletion, cell growth assay) PMID:37787768
- rps1001: rps1001delta (deletion, cell growth assay) PMID:37787768
- rrp8: rrp8delta (deletion, cell growth assay) PMID:37787768
- SPOM_SPAC18G6.12C: SPAC18G6.12cdelta (deletion, cell growth assay) PMID:37787768
- mug70: mug70delta (deletion, cell growth assay) PMID:37787768
- mta1: mta1delta (deletion, cell growth assay) PMID:37787768
- got1: got1delta (deletion, cell growth assay) PMID:37787768
- vps5: vps5delta (deletion, cell growth assay) PMID:37787768
- SPOM_SPBC1604.12: SPBC1604.12delta (deletion, cell growth assay) PMID:37787768
- ght5: ght5delta (deletion, cell growth assay) PMID:37787768
- SPOM_SPCP20C8.01C: SPCP20C8.01cdelta (deletion, cell growth assay) PMID:37787768
- tam5: tam5delta (deletion, cell growth assay) PMID:37787768
- poz1: poz1delta (deletion, cell growth assay) PMID:37787768
- SPOM_SPBC20F10.03: SPBC20F10.03delta (deletion, cell growth assay) PMID:37787768
- bbc1: bbc1delta (deletion, cell growth assay) PMID:37787768
- SPOM_SPBC651.04: SPBC651.04delta (deletion, cell growth assay) PMID:37787768
- spn5: spn5delta (deletion, cell growth assay) PMID:37787768
- SPOM_SPAP32A8.02: SPAP32A8.02delta (deletion, cell growth assay) PMID:37787768
- csc4: csc4delta (deletion, cell growth assay) PMID:37787768
- SPOM_SPCC11E10.09C: SPCC11E10.09cdelta (deletion, cell growth assay) PMID:37787768
- hsp3104: hsp3104delta (deletion, cell growth assay) PMID:37787768
- SPOM_SPBC530.15C: shp2delta (deletion, cell growth assay) PMID:37787768
- mis20: mis20delta (deletion, cell growth assay) PMID:37787768
- lsd90: lsd90delta (deletion, cell growth assay) PMID:37787768
- ofd2: ofd2delta (deletion, cell growth assay) PMID:37787768
- ppk38: ppk38delta (deletion, cell growth assay) PMID:37787768
- brc1 (BRCT domain protein Brc1): brc1delta (deletion, cell growth assay) PMID:37787768
- pnk1 (DNA kinase/phosphatase Pnk1): pnk1delta (deletion, cell growth assay) PMID:37787768
- SPOM_SPBPB2B2.05: SPBPB2B2.05delta (deletion, cell growth assay) PMID:37787768
- rdl1: rdl1delta (deletion, cell growth assay) PMID:37787768
- SPOM_SPAPB1E7.08C: SPAPB1E7.08cdelta (deletion, cell growth assay) PMID:37787768
- sck2: sck2delta (deletion, cell growth assay) PMID:37787768
- SPOM_SPCP20C8.02C: SPCP20C8.02cdelta (deletion, cell growth assay) PMID:37787768
- aha1 (chaperone activator Aha1): aha1delta (deletion, cell growth assay) PMID:37787768
- sdc1: sdc1delta (deletion, cell growth assay) PMID:37787768
- avt5: avt5delta (deletion, cell growth assay) PMID:37787768
- mug182: mug182delta (deletion, cell growth assay) PMID:37787768
- cox6: cox6delta (deletion, cell growth assay) PMID:37787768
- SPOM_SPAC13C5.05C: SPAC13C5.05cdelta (deletion, cell growth assay) PMID:37787768
- xan1: xan1delta (deletion, cell growth assay) PMID:37787768
- cwh43: cwh43delta (deletion, cell growth assay) PMID:37787768
- atg2402: atg2402delta (deletion, cell growth assay) PMID:37787768
- SPOM_SPBC3E7.09: SPBC3E7.09delta (deletion, cell growth assay) PMID:37787768
- pdb1: pdb1delta (deletion, cell growth assay) PMID:37787768
- ime4: ime4delta (deletion, cell growth assay) PMID:37787768
- lcf2 (long-chain-fatty-acid-CoA ligase): lcf2delta (deletion, cell growth assay) PMID:37787768
- pca1: pca1delta (deletion, cell growth assay) PMID:37787768
- eos1: eos1delta (deletion, cell growth assay) PMID:37787768
- epr1: epr1delta (deletion, cell growth assay) PMID:37787768
- ltc2: ltc2delta (deletion, cell growth assay) PMID:37787768
- SPOM_SPBC1773.03C: SPBC1773.03cdelta (deletion, cell growth assay) PMID:37787768
- SPOM_SPAC8F11.08C: SPAC8F11.08cdelta (deletion, cell growth assay) PMID:37787768
- SPOM_SPCC162.03: SPCC162.03delta (deletion, cell growth assay) PMID:37787768
- rpl2402: rpl2402delta (deletion, cell growth assay) PMID:37787768
- sil1 (protein Sil1): sil1delta (deletion, cell growth assay) PMID:37787768
- vtc4: vtc4delta (deletion, cell growth assay) PMID:37787768
- ldb1: ldb1delta (deletion, cell growth assay) PMID:37787768
- mug170: mug170delta (deletion, cell growth assay) PMID:37787768
- SPOM_SPAC8E11.06: SPAC8E11.06delta (deletion, cell growth assay) PMID:37787768
- rqt3: rqt3delta (deletion, cell growth assay) PMID:37787768
- ntu1: ntu1delta (deletion, cell growth assay) PMID:37787768
- say1: say1delta (deletion, cell growth assay) PMID:37787768
- gpx1: gpx1delta (deletion, cell growth assay) PMID:37787768
- SPOM_SPACUNK4.17: SPACUNK4.17delta (deletion, cell growth assay) PMID:37787768
- plb5: plb5delta (deletion, cell growth assay) PMID:37787768
- his3: his3delta (deletion, cell growth assay) PMID:37787768
- pfa3 (palmitoyltransferase Pfa3): pfa3delta (deletion, cell growth assay) PMID:37787768
- pdi3: pdi3delta (deletion, cell growth assay) PMID:37787768
- xpa1 (X-Pro dipeptidase): xpa1delta (deletion, cell growth assay) PMID:37787768
- hac1: hac1delta (deletion, cell growth assay) PMID:37787768
- upf1 (ATP-dependent RNA helicase Upf1): upf1delta (deletion, cell growth assay) PMID:37787768
- pus4: pus4delta (deletion, cell growth assay) PMID:37787768
- SPOM_SPBC16G5.19: SPBC16G5.19delta (deletion, cell growth assay) PMID:37787768
- ppk9: ppk9delta (deletion, cell growth assay) PMID:37787768
- abp2: abp2delta (deletion, cell growth assay) PMID:37787768
- gyp1: gyp1delta (deletion, cell growth assay) PMID:37787768
- ksp1: ksp1delta (deletion, cell growth assay) PMID:37787768
- hrd1: hrd1delta (deletion, cell growth assay) PMID:37787768
- SPOM_SPBC543.02C: SPBC543.02cdelta (deletion, cell growth assay) PMID:37787768
- SPOM_SPAC694.02: SPAC694.02delta (deletion, cell growth assay) PMID:37787768
- xdj1: xdj1delta (deletion, cell growth assay) PMID:37787768
- inv2: inv2delta (deletion, cell growth assay) PMID:37787768
- ptf1: ptf1delta (deletion, cell growth assay) PMID:37787768
- bud20: bud20delta (deletion, cell growth assay) PMID:37787768
- rnp24: rnp24delta (deletion, cell growth assay) PMID:37787768
- SPOM_SPAC23H3.12C: SPAC23H3.12cdelta (deletion, cell growth assay) PMID:37787768
- sgo2 (shugoshin Sgo2): sgo2delta (deletion, cell growth assay) PMID:37787768
- SPOM_SPCC1919.07: SPCC1919.07delta (deletion, cell growth assay) PMID:37787768
- rbk1: rbk1delta (deletion, cell growth assay) PMID:37787768
- SPOM_SPAC10F6.17C: ptc5delta (deletion, cell growth assay) PMID:37787768
- meu7: meu7delta (deletion, cell growth assay) PMID:37787768
- SPOM_SPAC29E6.09: SPAC29E6.09delta (deletion, cell growth assay) PMID:37787768
- mtd1: mtd1delta (deletion, cell growth assay) PMID:37787768
- tpp2: tpp2delta (deletion, cell growth assay) PMID:37787768
- lag1: lag1delta (deletion, cell growth assay) PMID:37787768
- sec74: sec74delta (deletion, cell growth assay) PMID:37787768
- SPOM_SPBC23G7.14: SPBC23G7.14delta (deletion, cell growth assay) PMID:37787768
- bem46: bem46delta (deletion, cell growth assay) PMID:37787768
- ucp12: ucp12delta (deletion, cell growth assay) PMID:37787768
- ibp1: ibp1delta (deletion, cell growth assay) PMID:37787768
- bye1: bye1delta (deletion, cell growth assay) PMID:37787768
- trx1: trx1delta (deletion, cell growth assay) PMID:37787768
- ure4: ure4delta (deletion, cell growth assay) PMID:37787768
- ssp1: ssp1delta (deletion, cell growth assay) PMID:37787768
- SPOM_SPCC736.13: SPCC736.13delta (deletion, cell growth assay) PMID:37787768
- frg1: frg1delta (deletion, cell growth assay) PMID:37787768
- cmt1: cmt1delta (deletion, cell growth assay) PMID:37787768
- mug125: mug125delta (deletion, cell growth assay) PMID:37787768
- cbf12: cbf12delta (deletion, cell growth assay) PMID:37787768
- rec14: rec14delta (deletion, cell growth assay) PMID:37787768
- his4: his4delta (deletion, cell growth assay) PMID:37787768
- ssp2 (AMP-activated serine/threonine-protein kinase catalytic subunit Ssp2): ssp2delta (deletion, cell growth assay) PMID:37787768
- syj1 (inositol-1,4,5-trisphosphate 5-phosphatase 1): syj1delta (deletion, cell growth assay) PMID:37787768
- rpn11: rpn11+ (wild_type, Overexpression, cell growth assay) PMID:7642144
- SPOM_SPAP27G11.14C: SPAP27G11.14cdelta (deletion, cell growth assay) PMID:37787768
- pil2: pil2delta (deletion, cell growth assay) PMID:37787768
- hap2: hap2delta (deletion, cell growth assay) PMID:37787768
- SPOM_SPBC409.08: SPBC409.08delta (deletion, cell growth assay) PMID:37787768
- ast1: ast1delta (deletion, cell growth assay) PMID:37787768
- SPOM_SPBPB10D8.02C: SPBPB10D8.02cdelta (deletion, cell growth assay) PMID:37787768
- ice2: ice2delta (deletion, cell growth assay) PMID:37787768
- rpl2802: rpl2802delta (deletion, cell growth assay) PMID:37787768
- cbp7: cbp7delta (deletion, cell growth assay) PMID:37787768
- shy1: shy1delta (deletion, cell growth assay) PMID:37787768
- SPOM_SPCC737.07C: SPCC737.07cdelta (deletion, cell growth assay) PMID:37787768
- eif21: eif21delta (deletion, cell growth assay) PMID:37787768
- atp4: atp4delta (deletion, cell growth assay) PMID:37787768
- akr7: akr7delta (deletion, cell growth assay) PMID:37787768
- mug20: mug20delta (deletion, cell growth assay) PMID:37787768
- mde5: mde5delta (deletion, cell growth assay) PMID:37787768
- gir2: gir2delta (deletion, cell growth assay) PMID:37787768
- rkr1: rkr1delta (deletion, cell growth assay) PMID:37787768
- rpl3002: rpl3002delta (deletion, cell growth assay) PMID:37787768
- pku80: pku80delta (deletion, cell growth assay) PMID:37787768
- cqd1: cqd1delta (deletion, cell growth assay) PMID:37787768
- SPOM_SPCC794.15: SPCC794.15delta (deletion, cell growth assay) PMID:37787768
- toc1 (Tor complex Tor2-interacting protein 1): toc1delta (deletion, cell growth assay) PMID:37787768
- SPOM_SPAC26H5.09C: SPAC26H5.09cdelta (deletion, cell growth assay) PMID:37787768
- pcm2: pcm2delta (deletion, cell growth assay) PMID:37787768
- atp20: atp20delta (deletion, cell growth assay) PMID:37787768
- trk1: trk1delta (deletion, cell growth assay) PMID:37787768
- dam1: dam1delta (deletion, cell growth assay) PMID:37787768
- grx2: grx2delta (deletion, cell growth assay) PMID:37787768
- rpl3601: rpl3601delta (deletion, cell growth assay) PMID:37787768
- SPOM_SPCC825.01: SPCC825.01delta (deletion, cell growth assay) PMID:37787768
- shu1: shu1delta (deletion, cell growth assay) PMID:37787768
- xks1: xks1delta (deletion, cell growth assay) PMID:37787768
- SPOM_SPBCPT2R1.02: SPBCPT2R1.02delta (deletion, cell growth assay) PMID:37787768
- gti1: gti1delta (deletion, cell growth assay) PMID:37787768
- pof14: pof14delta (deletion, cell growth assay) PMID:37787768
- dcw1: dcw1delta (deletion, cell growth assay) PMID:37787768

Identifier: FYPO:0000764
Synonyms: resistance to cycloheximide during vegetative growth; resistant to cycloheximide
Parent terms: is a increased resistance to chemical during vegetative growth
